midbody abscission
Danio rerio, Gene Ontology annotations

The process by which the midbody, the cytoplasmic bridge that connects the two prospective daughter cells, is severed at the end of mitotic cytokinesis, resulting in two separate daughter cells.

Identifier: GO:0061952
Synonyms: cell separation during cytokinesis; cytokinetic abscission
Parent terms: is a membrane organization; is a mitotic cytokinetic process
Aspect: biological process
Evidence codes: IBA biological aspect of ancestor; IEA electronic annotation; ISS sequence or structural similarity

Genes annotated directly (5):
- mtmr4 (myotubularin related protein 4): involved in, IEA
- cep55l (centrosomal protein 55 like): involved in, IBA
- chmp4bb (charged multivesicular body protein 4Bb): involved in, ISS
- aurkb (aurora kinase B): involved in, ISS
- mtmr3 (myotubularin related protein 3): involved in, IEA
